Organism: Homo sapiens
Source: Harmonizome dataset HMDB Metabolites of Enzymes
Set type: metabolite
Association: protein-metabolite associations by manual literature curation
Measurement: association by literature curation

Genes (34):
APOA1, APOA4, APOA5, APOB, APOC3, APOE, CD36, CEL, CES1, CETP, CPT1A, CPT1B, CPT2, DGAT1, DGAT2, LIPA, LIPC, LIPE, LIPF, LIPG, LPL, MGLL, MOGAT1, MOGAT2, MOGAT3,
MTTP, P4HB, PLB1, PNLIP, PNLIPRP1, PNLIPRP2, PNPLA3, PNPLA4, SLC27A1

Set: TG(20:3n6/18:3(9Z,12Z,15Z)/22:4(7Z,10Z,13Z,16Z))
Link: http://www.hmdb.ca/metabolites/HMDB53932
